glycine encephalopathy
Caenorhabditis elegans, Alliance of Genome Resources disease annotations

An amino acid metabolic disorder that involves abnormally high levels of the amino acid glycine in bodily fluids and tissues.

Identifier: DOID:9268
Synonyms: GCE; glycine encephalopathies; NKH; non ketotic hyperglycinemia; nonketotic hyperglycinemia; non-ketotic hyperglycinemias
Parent terms: is a autosomal recessive disease; is a Metabolic Brain Diseases, Inborn; is a amino acid metabolic disorder
Child terms with annotated genes: glycine encephalopathy 2 (1); glycine encephalopathy 1 (1); multiple mitochondrial dysfunctions syndrome 2 (1)
Evidence codes: IEA electronic annotation

Associated genes (8):
- lpl-1 (Octanoyl-): implicated via orthology, IEA based on LIP2 (Sce)
- gcst-1 (Aminomethyltransferase): implicated via orthology, IEA based on AMT (Hsa)
- gcsh-1 (Glycine cleavage system H protein): implicated via orthology, IEA based on GCV3 (Sce)
- snf-5 (Sodium-dependent transporter snf-5): implicated via orthology, IEA based on SLC6A9 (Hsa), Slc6a9 (Mmu)
- gcsh-2 (Glycine cleavage system H protein): implicated via orthology, IEA based on GCV3 (Sce)
- snf-7 (Transporter): implicated via orthology, IEA based on SLC6A9 (Hsa), Slc6a9 (Mmu)
- snf-2 (Transporter): implicated via orthology, IEA based on SLC6A9 (Hsa), Slc6a9 (Mmu)
- gldc-1 (Glycine cleavage system P protein): implicated via orthology, IEA based on GLDC (Hsa), Gldc (Dme), Gldc (Mmu), gldc (Dre)

Further genes annotated to more specific terms (1):
Y105E8A.11
